Transcription factor: TRAFD1 (TRAF-type zinc finger domain containing 1)
Species: Homo sapiens
Database: ChEA3, ARCHS4 co-expression library
Content: the 300 genes whose expression follows the factor's most closely across public RNA-seq samples

Co-expressed genes (300):
TAP1, OAS2, EPSTI1, MX1, MX2, GBP1, IFIT3, HLA-A, IFI35, HLA-E, IRF7, SECTM1, OAS1, HLA-B, OAS3, NCF1C, NCF1, SAMD9L, APOBEC3A, LSP1, GPSM3, APOL3, HCK, PARP10, NCF2,
NADK, STAT1, LGALS9, FGD3, HLA-C, LILRB3, GMIP, WAS, SELL, LCP1, GBP5, LILRB2, IRF1, NCF1B, TNFSF10, PARP12, RSAD2, ADGRE5, CORO1A, LYN, FFAR2, VASP, CYTH4, CMPK2, HCLS1,
ICAM3, CD53, TLR8, S1PR4, NFAM1, UBE2L6, ARRB2, PILRA, PARP14, GBP4, SHKBP1, RAC2, PPP1R18, CSK, CEACAM3, IRF9, SPI1, ARHGAP30, TRANK1, ZDHHC18, SMAP2, ARHGAP45, FMNL1, TAP2, IRF2,
CXCR1, IFIH1, ABTB1, LY6E, R3HDM4, SBNO2, BATF2, FPR2, LIMD2, MOB3A, TNFRSF1B, FGR, RNF19B, TRIM25, ELF4, ISG20, NCF4, TYMP, TRIM22, CD274, GBP2, SIGLEC5, PLEKHO2, MYO1F, HAPLN3,
PTPN6, LILRA3, HELZ2, LITAF, MNDA, XPO6, OSCAR, WIPF1, ADAM8, GIMAP1-GIMAP5, CFP, CTSS, DHX58, CYTH1, FPR1, UNC93B1, CCR1, ARAP1, SASH3, LILRA5, IL10RA, ARHGAP25, ITGB2, IFITM2, TNFRSF10C,
PRKCD, FCGR3B, PSMB9, EFHD2, CYBA, DOK3, CASP1, LRRC25, PTAFR, AQP9, MYD88, LAP3, LAPTM5, LILRA6, SHISA5, GLT1D1, CXCR2, TRIM21, RHOG, MSRB1, SIGLEC14, BTN3A1, PIK3CD, WARS1, OGFR,
MYO1G, CMTR1, PML, GIMAP4, ADGRG3, LCP2, IFI44, MVP, ADAR, IDO1, HERC5, SLAMF7, NAPA, TMEM140, FLOT2, RPS6KA1, TNFRSF14, LRP10, SH3BP1, VNN2, STXBP2, CD37, JAML, FRAT1, SP110,
TCIRG1, B2M, MMP25, GIMAP8, EHD1, PSMB8, SELPLG, STAT2, DPEP2, TNIP1, CD48, EVI2B, ARHGAP27, NBEAL2, HK3, PROK2, ALOX5, THEMIS2, PARP9, NFKB2, STAT6, TBC1D10C, NECAP2, FRAT2, ADGRE1,
MXD1, GLIPR2, SIRPB1, P2RY13, IRF5, HCG27, DTX3L, ZBTB7B, NLRC4, PSMB10, SQOR, RGS14, SIPA1, STK40, AP5B1, FERMT3, FAM157A, GIMAP6, TRAF1, CXCL10, FCGR3A, RASSF5, USP18, RASGRP4, OAZ1,
PSME1, TGFB1, LILRA2, STK10, DAZAP2, UNC13D, IL16, CD80, BST2, ADGRE3, GNAI2, GRK2, RARA, DDX60L, ZNFX1, TXNIP, LIMK2, CSF3R, PTK2B, KIAA0040, CLEC4E, AKNA, GRK6, SIRPB2, CCDC88B,
IFIT2, TLR1, RASAL3, ISY1-RAB43, PLEKHO1, CCR5, CCR7, DBNL, PRKD2, ABCA7, RAB43, NAGK, ATG16L2, BCL3, APOL2, FCN1, RASSF2, CASP4, RGS19, TNFAIP2, LILRB1, TFEB, ACAP1, ARPC1B, RTP4,
ARHGEF1, TAGLN2, S100A9, IFI44L, FAM78A, RAB35, TYK2, STAT3, GCA, GSDMD, CD247, DEF6, SP140, TIPE2, PLEK, CYTIP, DYSF, SIGLEC1, STX11, RIN3, CSF2RB, PIM2, GRB2, MPEG1, C5AR1
